# developmental and epileptic encephalopathy 98

Organism: Xenopus laevis
Source: Alliance of Genome Resources disease annotations
Evidence codes: IEA electronic annotation

A developmental and epileptic encephalopathy characterized by onset of seizures in the first decade associated with variable global developmental delay that has material basis in heterozygous mutation in the ATP1A2 gene on chromosome 1q23.

Associated genes (2):
- atp1a2.L (ATPase, Na+/K+ transporting, alpha 2 polypeptide L homeolog): implicated via orthology, IEA based on ATP1A2 (Hsa)
- atp1a2.S (ATPase, Na+/K+ transporting, alpha 2 polypeptide S homeolog): implicated via orthology, IEA based on ATP1A2 (Hsa)

Identifier: DOID:0070384
Synonyms: DEE98; early infantile epileptic encephalopathy 98
Parent terms: is a autosomal dominant disease; is a developmental and epileptic encephalopathy
